microRNA set: GO0045616 regulation of keratinocyte differentiation
Species: Mus musculus
Database: miEAA, miRWalk GO mature

microRNAs (7):
mmu-miR-301b-3p, mmu-miR-181b-5p, mmu-miR-148a-3p, mmu-let-7b-5p, mmu-miR-324-3p, mmu-miR-136-5p, mmu-miR-511-3p
